Organism: Homo sapiens
Source: DIANA-TarBase v9

Targets supported by 2D-DIGE (6):
PSME2, PSMD10, HSPD1, GCLM, CCT2, TPT1

Targets supported by 2D-DIGE, Luciferase Reporter Assay (8):
TXN, PRDX3, HSPA9, HNRNPK, ESD, ARRB1, HINT1, PPIG

Targets supported by HITS-CLIP (36):
AGO2, ARFGEF2, BICC1, CD164, CREBRF, ENAH, ENSG00000285130, FBN1, G3BP2, GDE1, MED14, MITF, NAA15, NACC1, PLEC, PTPN12, QKI, RARG, RCOR1, SACM1L, SESN3, SLCO3A1, SNX5, SPATS2L, SPPL2A,
STK26, STK39, SVIL, TGFBR1, TNPO1, TUBB4B, UBE2R2, UBE2W, VIM, XPOT, YTHDF1

microRNA: hsa-miR-525-3p
